Organism: Homo sapiens
Source: Harmonizome dataset GeneRIF Biological Term Annotations
Set type: biological term
Association: gene-biological term associations from literature-supported statements describing functions of genes
Measurement: association by literature curation

Genes (34):
- TNF (tumor necrosis factor)
- RNASE2 (ribonuclease A family member 2)
- GC (GC vitamin D binding protein)
- CD22 (CD22 molecule)
- TIMP1 (TIMP metallopeptidase inhibitor 1)
- PTGDR2 (prostaglandin D2 receptor 2)
- TLR4 (toll like receptor 4)
- CHRNA3 (cholinergic receptor nicotinic alpha 3 subunit)
- SCNN1B (sodium channel epithelial 1 subunit beta)
- SERPINA1 (serpin family A member 1)
- CTSL (cathepsin L)
- MSR1 (macrophage scavenger receptor 1)
- RNASE3 (ribonuclease A family member 3)
- TLR2 (toll like receptor 2)
- MAFB (MAF bZIP transcription factor B)
- PTX3 (pentraxin 3)
- MMP9 (matrix metallopeptidase 9)
- PRG2 (proteoglycan 2, pro eosinophil major basic protein)
- OSM (oncostatin M)
- TGFB1 (transforming growth factor beta 1)
- BPI (bactericidal permeability increasing protein)
- IL18 (interleukin 18)
- CHRNA5 (cholinergic receptor nicotinic alpha 5 subunit)
- AQP5 (aquaporin 5)
- HGF (hepatocyte growth factor)
- CHI3L1 (chitinase 3 like 1)
- EPX (eosinophil peroxidase)
- HTR4 (5-hydroxytryptamine receptor 4)
- CST3 (cystatin C)
- IL6 (interleukin 6)
- NOS2 (nitric oxide synthase 2)
- SFTPD (surfactant protein D)
- ADAM33 (ADAM metallopeptidase domain 33)
- EDN1 (endothelin 1)

Gene list: airflow
